Organism: Homo sapiens
Source: ChEA3, literature ChIP-seq library
Content: genes bound by the factor in one published ChIP-seq study

Putative targets (1219):
HS3ST4, TMEM86B, RBM12B, LSG1, ADD3, UBR7, INPP5B, LHB, IL1RAP, STAG3L4, CEP97, PRSS21, LIAS, AGL, POLH, CKS1B, ASCC3, ZNF280A, MIR3185, RSF1, SNORD31, QDPR, HECW2, SNORD27, GALNT17,
SIM1, DMRT3, UIMC1, CTSB, FGF3, IGFBP4, TIPE2, COL4A3, ZNF608, VWC2L, KEL, POLR2I, HERC5, BCKDHB, RPRD2, ZSCAN30, MBD5, NAPA, PTPN12, TUBGCP3, POF1B, HAUS6, ITGB1, WDR74, MIR3132,
CAVIN2, LINC00113, NKX2-6, INTS12, PAPOLG, KRT222, PYHIN1, TMT1A, MIR621, MAFA, FLCN, ESPNP, CNOT8, VPS72, GDF3, YWHAEP7, GGPS1, NPR3, KLHL3, KCTD18, INHA, CCDC30, CPD, FAP, SKA3,
AADACL4, GLRX2, CWC27, ALAD, ESPN, CYYR1, MIR874, SLC16A6, SLC6A16, CNTRL, METTL1, MDH1B, ZNF654, PON3, JAK2, N4BP2, MRAP2, SCN10A, SHISA9, INO80, TRIM37, CCDC69, DISP3, SLC2A2, LYSMD1,
RIPPLY3, GTF2A2, GADD45GIP1, HLCS, ARID4B, TRIM22, MINPP1, TSSK4, SYCE2, ZNF541, UBE2R2, G6PD, NLRP13, ATXN3, TMEM183A, SCNM1, PJA2, HOXA4, BANF2, NFKBIZ, DIRAS2, TEP1, TBCK, ARRB1, APOO,
BCO1, VENTX, FBRS, TRIM5, CAMK2D, TMED2, ABHD1, ZNF143, AKAP9, WARS2, COG3, CIMIP2A, UBE2J1, RBM8A, PLEKHF1, TGDS, PARL, OR5B21, TAFA2, STYK1, CCDC163, HCCAT5, POLE2, DUX4L5, RANBP2,
CREB3L4, EXOSC5, UBTF, ZG16B, COG5, ATL1, ST6GALNAC3, SPR, PRSS22, QTGAL, LUC7L, CRLF1, NFX1, OBSL1, ARB2A, SVEP1, IQCB1, CLNK, DNAJC22, ABL1, TMEM14C, CELF2, PIK3C2G, SLC30A3, SLC12A7,
PDLIM5, ICAM2, TCAM1P, FCHO2, MIR512-2, EIF5A, NRG3, IL23R, TSFM, FBXW4, KNDC1, EPHA5, RASA3, DDIT4, ALOX5, LIMCH1, VPS41, HSD17B8, JUN, HOXA5, AP5M1, OR52K1, CFTR, PAK1IP1, XPOT,
ARSG, GNE, TARS2, TOMM20L, TMPRSS11BNL, SLC16A10, PHC1, IKBKG, TNFAIP8, GZMA, LMNB1, OGFR, TYRO3P, NEDD8, ZC3H12D, LRRC27, MRPS31, DYNC1I2, BST1, CGB3, CHRNB3, PSMB7, HBA1, SORCS3, SNRPD1,
GMEB1, NPFFR2, PLA2G2D, SAXO1, PHACTR1, YRDC, MIR202, OGDH, KMT5B, ENTPD6, PSD2, MIR519E, KCNF1, SNORD12, MSH4, RTN3, ZNF346, DUX4L6, FAM3A, B3GAT2, PDE10A, ANKRD17, CCDC60, CCDC27, FIBCD1,
IL1RAPL2, EDC3, RFLNA, NLGN1, LINC01122, NBPF10, SF3A3, AGO1, MIR216B, EEIG2, MRPS26, BRD1, PCNX2, KCNIP4, AVL9, TARBP1, MEPE, CEP76, RPL9, PRR12, ADK, ADAM15, SLC3A2, TLCD5, NSD1,
ATP9A, TRPC1, DHRS7, TFDP1, CLTA, MMP2, SYNJ2BP, TUSC3, ZMAT4, MIR578, RARRES1, FOXI3, EBF1, CLEC18B, PLEK, EIF3K, RRP1B, FER, DAZAP2, CLASRP, ST20, GEMIN5, CHRNA6, NSUN2, NELL2,
FARSA, RASSF2, CD86, DVL2, PASD1, FOXA1, PRSS27, KAT6A, TRMT2B, FBXL19-AS1, RRAGD, CCL3, ARL2, GATA6, CPM, CREB3, BIRC8, ALX4, GTF3A, DNAJC5G, BPNT2, LYPD5, UPF1, SENP6, HELZ,
PRX, CBLB, MAST2, GPATCH1, HBA2, CAPNS1, IL33, UBE2E3, IDO2, PPM1E, SCARF1, ANAPC16, FRS3, FGF7, ACSF2, OR1J4, HCRTR2, MOCS2, ADPGK, NEXN, PRR14, PLCB2, MAMDC4, MTIF3, FNDC7,
PER1, SNORD30, SCGB1D2, HMGA2, ARL13A, BTG1, KCNE4, NLRP4, KCNQ4, RAB13, MIR671, HDDC3, FTSJ3, DCST1, DERA, CPSF2, NRG4, PDGFRB, TM9SF1, MKKS, GCC2, EFCAB5, MED26, SLC30A1, RILP,
AGFG1, GREB1, ANKFN1, PIGC, SNORD29, PALD1, ANKRD13C, THRB, MSL2, DNAJC13, OR10H1, SNORD26, CLEC9A, REC8, LRP2BP, RING1, SERAC1, OR2G2, SRFBP1, MIR1272, PRELID3B, KSR2, TAB1, LENEP, YBX1,
CD180, TESK2, MYH13, AIMP1, TSGA10, CACNG4, APBB1IP, DOCK5, PSTK, KAT2B, SLC22A1, SOX3, PKIA, PRRT3, UGCG, TSNAX, SCN2A, FAM174B, MAP6D1, SMG7, HPSE2, MIR185, HBQ1, PRPF40A, MUTYH,
ARHGAP42, LARGE1, SNORA9, WFS1, SERPINE2, SLC2A8, RMDN2, MCPH1, PSMB4, VAMP2, NLRP6, HBD, RGP1, PRPSAP1, ATP4A, NSUN4, SPATA6, ST6GALNAC5, NYAP2, RABEP2, RBBP5, SUMO4, TIMM9, MDGA2, HNRNPUL1,
HPDL, NNMT, ART5, CTNNB1, GPRC5A, GCNT3, GTPBP8, MRPL11, TM7SF3, RNU4ATAC, MYO7B, PRDX3, CPEB4, VMP1, TREML2, SNAP47, TMEM107, DOK3, ANAPC5, APPL2, STK25, SNORD22, KRTAP5-2, NDC80, PHLDA1,
BLTP2, ACKR5, CA9, UTF1, TRIM54, POFUT3, PPP6R1, MMACHC, MIR4292, SLC39A7, TUBB4B, DUX4, PLEKHA1, CHD1, MLLT10, LRFN4, RUSC2, PREX2, TMEM198, ADGRL4, RCE1, RPP25, PKIG, SGSM1, ZNF594,
IGFBP7, SPG21, CYP27B1, EPC2, CDCP1, NAALADL1, PLA2G2F, RTN1, LIX1L, FBXO22, PSMC5, NOTCH1, CACNG3, ZEB1, KCNJ11, MRPL57, CRMP1, BLVRB, ZBTB39, NPAS4, FRMPD4, CACNG1, PHPT1, PRPF38B, MIR216A,
TBCB, SRSF7, INPP5K, DNA2, GNRHR2, ANKRD37, ZNF252P, MIR326, DUX4L7, NDUFA5, KCNH7, SCGB1A1, IFNK, ADGRL3, MAP3K1, GJD2, SNORA28, QRFP, SMARCE1, PRPF8, TBK1, ACADVL, BAZ2B, CACNA2D1, EVI5L,
PPP1R3B, TXNDC16, SLC12A2, SDF2, ATP2A1, METTL15, BCL7B, TRAPPC9, RNF121, RAD21, MDP1, GPR39, SRD5A1, GPR155, SMPD3, MED18, MROH2B, GNA14, GABARAP, IL19, TPD52, RIPOR2, UFSP2, MDK, MIR324,
PIP5K1A, DAO, TIFA, MTFMT, SDCCAG8, KRTAP10-8, SPAG1, DCBLD2, GNG7, RAD21-AS1, RAD51C, KRTAP10-4, ALPG, USP34, SLC16A3, TMEM44, SCARNA8, CDH23, PHF21B, HBZ, RPP38, RGMA, METRNL, ZNF251, RPL12,
COL11A2, TLR3, CHMP5, MGAT2, DCDC1, NELL1, ZC3H7A, KRTAP10-1, PIK3C2A, AP4S1, TSLIG3B, UTP3, RAD23A, SHROOM4, RRP15, STAT5B, MZF1, SLC6A15, CDKL1, KPNA1, SCAMP1, MIR520E, XPO7, CCNG2, SFXN2,
SLC44A5, MAP4K5, MICU2, PISRT1, WDR19, CDC73, CTF1, OPRK1, GPS2, OR2G3, BAZ1B, PTRH2, ADAM21, GABRB3, CSF1R, KCNC2, GSG1L, MIR885, TP53BP1, TRPV5, ZNF621, UBN1, CXADRP3, TXNDC15, DTWD1,
HORMAD2, LRRC8B, PCMTD2, HSPD1, MANEAL, FRMD3, MYO6, PSMA8, RSAD1, ALPP, WDR31, AVIL, PRAC2, JMJD4, SNORA27, GBA2, MIR3130-1, PRAC1, IL21, SNX15, GTF2B, SRSF8, CA10, HBB, USP9X,
TBPL1, MIR1323, POTEC, GRIA1, UQCRC2, CRELD2, SLC5A5, TP53INP1, AMZ2, PLCB1, LINC00954, TRPC2, MTF1, SNORA65, NXPE3, STRN3, MIR515-2, MOB1B, PRICKLE4, VPS13C, PGGHG, ZNF397, VAT1L, CETN1, IFIH1,
IQGAP1, EDDM3B, GALM, LNP1, VWF, FTLP10, TMEM130, ACBD6, JTB, WDR62, GALNT5, ADGRB3, CIBAR1, VIM, MIR761, LRRC47, MIR219A1, PCBD2, ATP8B4, IFNAR1, MYCL, FAM135B, KRTAP10-7, MIR613, NR3C1,
CHAD, ADAMTS6, CEP112, ATP6V0A4, KRTAP10-3, DOK6, HES2, SCAND1, EPHA4, SERTAD3, RGS7, UGP2, RTP3, ZNF148, TBCE, MS4A13, UBXN2A, TM2D1, RBBP4, WASH2P, SEMA3E, GSDME, EFR3A, HBM, SYCP2L,
ZNF441, NDRG1, TMOD4, SOD1, DYNLT1, MIR21, GLCCI1, SLC39A1, TFG, GHDC, FRG2C, SIGLEC5, SERTAD1, CCL4, ABHD5, PIAS2, TBC1D31, CD300LB, NEFL, VAMP4, SNX16, EEF1DP3, GPC3, SNORD12B, RNF19A,
HOXA6, SMAGP, MIPEP, JPH2, COQ10B, TAFA5, ATP6V0E1, BACH1, CACNA1C, ANO6, HCRT, PIGU, MS4A4A, NPSR1, UBA52, ETFA, SRGN, IQCH, IPO4, CHMP4A, TSPAN12, BBS2, MIR4276, HBBP1, GUCY2C,
CROT, CHMP3, SEMA6C, XKR4, IDO1, MYEOV, MOB4, PLEKHG7, TMEM163, PAIP1, NIPAL3, CPE, ZNF79, COL1A1, PEX5L, LAMA1, SLC10A7, RNU11, ERMP1, MAGOHB, OR52N2, MMADHC, RUNX1T1, CROCCP3, DCST2,
RIMBP3C, EMBP1, PIM3, EAF2, SHISA6, ST8SIA2, SAC3D1, FITM2, MIR4252, TGM6, SNRPN, CTDNEP1, RPL36AL, SLFN13, SLFN12L, CYP17A1, SIGLEC14, MIR512-1, KCTD5, C1QTNF7, CHST8, ARHGAP12, EIF5, DSCR8, ADA,
NUDT15, MIR34A, MRM2, CLRN2, RIMBP3B, ELOVL2, HS6ST2, DSCC1, MTF2, CHD2, SLF2, PTPRA, DUSP8, JAK1, TBPL2, THSD7A, TMEFF1, CLEC1A, MIR1278, TREML3P, PSMG2, NTNG1, ALKAL1, PDE7B, MRPL44,
LRRC2, GNG4, PPEF1, WASHC5, APOBEC1, NRDC, DDX11L2, SNX8, PREB, EDF1, KRTAP10-6, JAZF1, SEC11C, GOSR1, RPL26L1, TEX14, AP1AR, WDFY1, HS3ST3B1, MGA, ESCO1, YTHDC2, IL12RB1, RPL21, AGTPBP1,
UBE2G2, FUT9, GALNT11, UCA1, MRPL19, KRTAP10-2, RBPMS2, FANK1, TENT5A, LGALSL, WRN, LY9, RCN1, PLN, RHOBTB3, HOXA3, ZNFX1, SCGB2A1, MAP4, EXOC5, AMTN, PPEF2, TPM2, HERC6, MIR3167,
ZNF81, GPR180, LHFPL2, ARHGEF12, RXRB, NEFH, LRRIQ3, HBG1, CRELD1, SYNC, INSR, POU5F1P4, APOLD1, ALPK1, ABCC8, ZNF620, NODAL, PHACTR4, MIR1324, CX3CR1, ZBED4, C2CD4A, SKAP2, C7, PODNL1,
ERBIN, TGM3, MIR624, STT3A, DUX4L2, OR10H5, UBE2L3, SNORD25, ATAD2B, VWA8, HOXA7, FLAD1, TAF2, TAFA3, RELB, MYPN, FGFR1, CAPZA2, SACK1D, STAMBP, SNORD12C, EIF4G3, WDR72, MAP2K5, SIPA1L1,
RRAGA, FUBP1, ASCC1, NOS1AP, RHPN2, ZC3H3, TPO, KRTAP5-1, PRSS12, ARHGAP24, PIEZO2, SLC35E4, MAEL, C5, TMEM67, ZNF619, CHPF2, TUBD1, ADRB2, CLRN3, KITLG, KCNQ3, STARD9, TMEM183BP, HNRNPLL,
M6PR, MIR498, CDH11, PLEKHF2, CDC27, GALNT16, CENPW, FOXF1, PRRG2, CD200R1, TMUB2, ZBED11, TMEM59L, KLB, ECEL1P2, EYS, KIAA0586, SHANK2, SNORD102, BTBD3, CCDC144NL, MYBL1, TBC1D4, OTOR, NT5M,
TMEM229B, COX7A1, SBNO1, DSN1, SQLE, SUPT6H, CREG2, ZNF572, OR52N1, ALDH1L1, DBN1, SUGT1P3, SNORD28, NSMCE2, ARL15, GALK2, COPS3, USP6, TCF23, PRAME, KCNH4, TPX2, ACOX1, PTCD2, EEF1AKMT3,
PTPRT, NEMF, RPS6KA5, SAP130, POLE3, EDDM3A, NUP210L, CC2D1A, PUM1, CHMP7, ZNF365, PRDX1, PI4KA, ZC3H4, MOAP1, ZBTB7B, CNTN6, ORC4, PIP5K1B, SEZ6, PDGFRA, RPL13AP20, SPTBN1, HYDIN, EIF2AK3,
CYP3A43, TMEM178A, POGZ, ATXN7L3, CCSER2, SNRPB2, DACH2, SLC34A3, DLG4, KRTAP10-5, IBSP, EFNA4, DUX4L3, SLC22A2, MIR217, TMEM132D, PDZD9, MYO1C, TVP23A, CALR, PDE3A, ANKRD13C-DT, MGAT3, NDUFB1, TRRAP,
KIF13B, NUDT1, STX5, PGA5, ANKRD45, FASTKD2, APPBP2, CD244, YEATS2, CSGALNACT1, SVOP, TCN2, IFITM5, GPM6A, NR4A2, ADNP2, OC90, CBR4, TLE1, MIR515-1, SGO2, ZNF385D, MYH10, PRSS45P, RPL21P28,
EI24, YWHAH, CALM1, ARL6IP6, TMSB4XP8, ELAVL2, COX18, PTPRN2, IFITM2, TLN1, AS3MT, CCND2, LRR1, DLGAP5, GSTCD, CCDC85A, KANSL1, CAPN12, PCGF5, COX16, TACR1, GNRH2, NBEAP1, COX5A, PRSS30P,
TGIF1, ABCF2, VOPP1, IL17RC, SNHG1, RTBDN, TNFRSF10A, ADAM30, PDLIM7, RASL11A, METTL4, EPHB4, NAAA, SLA, EEF1A2, VCAN, RPS27, GLIPR2, RBPJ, TOMM6, MAK16, PLD6, IGBP1, PGD, MAP1A,
MSMP, SLC35F5, DLG2, CLEC4E, HOXB13, SMARCA1, PHF23, BSPRY, KDM5A, PDE2A, RUFY3, MIR3130-2, DPRX, SMARCD2, AMZ2P1, TENT4B, RABL2A, C6, BIN2, LRIG3, RDH16, NEO1, RNASE1, METAP1, SRSF1,
ADAMTS5, RPL23AP7, HSPE1, CLTC, ANKRD12, DCK, XPO5, ADAMTS18, PNLIPRP2, NALF1, NKX3-1, DSTYK, MED21, NR1I2, SLC25A15, ZFAS1, SMARCD3, ERN1, TOE1

Experiment (factor, PMID, method, cell type, species): TP53 22573176 CHIPSEQ HFKS HUMAN
